Transcription factor: NKX3-2 (NK3 homeobox 2)
Species: Homo sapiens
Database: ChEA3 tissue library, all tissues
Content: genes co-expressed with the factor in samples of this tissue

Co-expressed genes (300):
SCYL3, MMP11, ASPN, SLC25A48, HEPACAM, RP11-548K12.4, GAPDHP72, PLXDC1, LRRC69, PDE4C, ANKRD19P, HCG4, MAST4, GTF2IP14, MYO15A, LUM, COLEC10, SH2D7, EDNRA, KCNJ8, NABP1, TBX5, LDLRAD2, RP3-405J10.2, H3-7,
FRG2B, IGDCC3, CIMAP1C, AP000361.2, CRYGN, CTC-260F20.3, KLKP1, KIAA1217, IL17B, DNLZ, C1QTNF3, GALNT18, SIGLEC15, IFI44L, RRP12, RPL36, RP11-446E24.4, SSU72L4, KCTD9P4, SSU72L5, SSU72L2, RAD51AP1P1, TRIM43B, BDP1P, SSU72L6,
IL12A, C1DP4, TRIM43, APOBEC3D, CHAT, FRG2, RP11-366M4.19, RP11-432M8.17, UBA52, RP11-432M8.11, POLR2L, TRIM49D1, C1DP2, RP11-432M8.8, CTD-2207O23.10, KCNJ2, TRIM53CP, PPP1R2P6, TRIM53AP, SPDYE22P, HOXD13, RFPL4B, COL10A1, MAGOH2P, ITGA1,
TRIM51BP, RP11-546B8.5, FOXD1, KDM4E, RP11-468E2.4, BTBD18, KCNQ4, RAD9A, PHLDA3, C5orf63, TRIM49C, TRIM49D2, IRF2BPL, IFIT3, COL11A1, RGS5, FRG2C, ADAMTS18, RPL12P42, NR2F2, ZNF300P1, DACT1, RP11-321E2.13, TPSG1, COLEC11,
CCDC3, DBN1, PITX1, PRR23D1, RP11-66N5.2, TRIM43CP, TMEM256, TRIM49B, RP11-203L2.3, LPAR4, FAM90A12, ALX3, RP11-578O24.2, CMPK2, ZNF705G, SPRY1, HMGN1P36, EFEMP2, C1QTNF5, CTSK, TRIM49, RP11-341D18.2, MMP13, RPS28, RASL12,
FOXF2, FOXC1, RP11-19G24.1, RP11-795H16.2, CTHRC1, PES1P1, COX4I2, RP11-125H8.1, AC007192.4, PELO, PRR23D2, PDGFC, UBE2S, BATF2, LYPD4, HOXC11, CCT6P4, RP11-90H3.1, RP11-628J14.1, TPTE2P6, CCDC178, SNAPC5P1, ZNF250, RP13-122B23.9, MAMDC4,
ZNF703, TWIST1, SPMIP9, SRPX2, ROR2, NDUFV3, NF1P9, INMT, BUB3, SPARC, GBP1, SEMA5A, GFOD1, TARBP2, ATP5F1A, ZNF503, CTC-281F24.2, GRM1, CCDC149, EIF5AL1, NID1, KANK2, ANGPTL2, BATF3, PLEKHG2,
CD200R1L, ANKRD16, TERF2, RBMY1A1, TRIOBP, TBX18, MGLL, NKX6-1, RP11-451G4.2, RPL23AP52, STAT2, HEXIM1, MFSD8, GPLD1, PRR20C, CTC-498M16.3, MEIOSIN, RP11-554D14.4, GRIP2, AC009950.1, RSAD2, RPL9, THOP1, PPATP1, HIGD1B,
GSK3B, TMEM51, DEGS2, CTD-2561J22.3, CNIH3, C11orf96, CIMIP2A, RNASEK-C17orf49, RP13-685P2.8, DNAJB1P1, NT5C3AP1, INSC, CHST2, IL17REL, CTD-2192J16.22, AGAP14P, MTX1, ARL6IP1P3, NAA10, APOL2, MPP4, FOXQ1, SLC12A7, SCIN, CCR10,
TRIM53BP, HOXA11, RP11-507K12.1, MUL1, YY1, RBM17P4, ZNF765, THY1, RPSAP14, HOXC10, MBD3, ZPR1, MYL6BP1, ITIH5, LRIG3, RHOJ, ARPIN, RPS26, PMP22, TMEM233, PTCD1, TOMM7, OLFML1, NKD2, SYDE1,
HIC1, ZNF669, ZNF70, SMTN, SNF8, SBF2, PTP4A1P3, RP11-734E19.1, TREX2, RIGI, FTH1P1, XXBAC-BCX105D18.9, DCBLD1, RP11-560B16.5, PRAMEF22, HOXC9, SEC63P1, PPT2-EGFL8, PTGFRN, NEDD9, ZNF282, ZDHHC24, RP11-435I10.4, CACNA1D, GDE1,
F8A2, RP11-557J10.3, ACVRL1, PCDH12, ARL4AP1, PXDN, RP11-10G12.2, JDP2, CHRNA6, TRIM51, CFAP251, RP11-553K23.2, RP11-166B2.1, RNF187, GLP2R, RP11-989E6.13, GLIS1, LZTS1, CDKN2A, RP11-153I24.5, XIAP, RFPL3S, ZNF593, IGFBP7, EZH2P1
